Organism: Bos taurus
Source: Gene Ontology annotations
Aspect: biological process
Evidence codes: IBA biological aspect of ancestor; IEA electronic annotation; ISS sequence or structural similarity

Genes annotated directly (3):
- C5H12orf57 (chromosome 5 C12orf57 homolog): involved in, IEA; IBA
- RAB3A (RAB3A, member RAS oncogene family): involved in, ISS
- STK36 (serine/threonine kinase 36): involved in, IEA

Further genes annotated to more specific terms (4):
- JAK2 (Janus kinase 2)
- KAT8 (lysine acetyltransferase 8)
- KLF4 (KLF transcription factor 4)
- VPS54 (VPS54 subunit of GARP complex)

GO term: post-embryonic development
The process whose specific outcome is the progression of the organism over time, from the completion of embryonic development to the mature structure. See embryonic development.
Identifier: GO:0009791
Parent terms: is a multicellular organismal process; part of multicellular organism development
Child terms with annotated genes: post-embryonic animal morphogenesis (1); post-embryonic hemopoiesis (3)
